Organism: Homo sapiens
Source: Rat Genome Database disease ontology annotations
Further genes annotated only to more specific terms: 305
Evidence codes: EXP inferred from experiment; ISO sequence orthology

Genes annotated directly (6):
- KIF1A (kinesin family member 1A): ISO PMID:19295143
- SNCA (synuclein alpha): EXP from CTD PMID:34332006
- LRRK2 (leucine rich repeat kinase 2): ameliorates, ISO PMID:24927544
- DCTN1 (dynactin subunit 1): ISO PMID:19295143
- DCTN2 (dynactin subunit 2): ISO PMID:19295143
- KIF1B (kinesin family member 1B): ISO PMID:19295143

Disease: synucleinopathy
A neurodegenerative disease that is characterized by the abnormal accumulation of aggregates of alpha-synuclein protein in neurons, nerve fibres or glial cells.
Identifier: DOID:0050890
Synonyms: alpha synucleinopathies; alpha-synucleinopathy; alpha synuclein pathologies; alpha synuclein pathology; a-synucleinopathies; a-synucleinopathy
Parent terms: is a neurodegenerative disease; is a Proteostasis Deficiencies
Child terms with annotated genes: Parkinson's disease (281); multiple system atrophy (37)
